LINC02584
Homo sapiens, Enrichr library lncHUB lncRNA Co-Expression

Set type: genes whose expression correlates most with the named gene across public RNA-seq samples
Resource: https://amp.pharm.mssm.edu/lnchub/

Genes (100):
- ADGRF4 (adhesion G protein-coupled receptor F4)
- AMMECR1 (AMMECR nuclear protein 1)
- ANO1 (anoctamin 1)
- ANXA2 (annexin A2)
- ARSI (arylsulfatase family member I)
- BMAL2 (basic helix-loop-helix ARNT like 2)
- BNC1 (basonuclin zinc finger protein 1)
- BRMS1 (BRMS1 transcriptional repressor and anoikis regulator)
- CD109 (CD109 molecule)
- CDCP1 (CUB domain containing protein 1)
- CDH3 (cadherin 3)
- CENPE (centromere protein E)
- CKAP2L (cytoskeleton associated protein 2L)
- CLCA2 (chloride channel accessory 2)
- COL17A1 (collagen type XVII alpha 1 chain)
- CSF2 (colony stimulating factor 2)
- CTNND1 (catenin delta 1)
- CTTN (cortactin)
- CYP27C1 (cytochrome P450 family 27 subfamily C member 1)
- DCBLD1 (discoidin, CUB and LCCL domain containing 1)
- DSC3 (desmocollin 3)
- DSP (desmoplakin)
- DUSP7 (dual specificity phosphatase 7)
- EIF2S1 (eukaryotic translation initiation factor 2 subunit alpha)
- EXT1 (exostosin glycosyltransferase 1)
- FADD (Fas associated via death domain)
- FGF19 (fibroblast growth factor 19)
- FOSL1 (FOS like 1, AP-1 transcription factor subunit)
- FRMD6 (FERM domain containing 6)
- FSCN1 (fascin actin-bundling protein 1)
- GJB3 (gap junction protein beta 3)
- GJB5 (gap junction protein beta 5)
- GPR68 (G protein-coupled receptor 68)
- HES2 (hes family bHLH transcription factor 2)
- HR (HR lysine demethylase and nuclear receptor corepressor)
- HTR7 (5-hydroxytryptamine receptor 7)
- IL1A (interleukin 1 alpha)
- IL24 (interleukin 24)
- INHBA (inhibin subunit beta A)
- ITGA6 (integrin subunit alpha 6)
- ITGB4 (integrin subunit beta 4)
- JAG1 (jagged canonical Notch ligand 1)
- KCNK6 (potassium two pore domain channel subfamily K member 6)
- KLC3 (kinesin light chain 3)
- KRT14 (keratin 14)
- KRT16 (keratin 16)
- KRT17 (keratin 17)
- KRT6A (keratin 6A)
- KRT6B (keratin 6B)
- LAD1 (ladinin 1)
- LAMA3 (laminin subunit alpha 3)
- LAMB3 (laminin subunit beta 3)
- LAMC2 (laminin subunit gamma 2)
- LTO1 (LTO1 maturation factor of ABCE1)
- LY6K (lymphocyte antigen 6 family member K)
- MAPK6 (mitogen-activated protein kinase 6)
- MEAK7 (MTOR associated protein MEAK7)
- MICALL1 (MICAL like 1)
- N4BP1 (NEDD4 binding protein 1)
- NIPAL4 (NIPA like domain containing 4)
- NRG1 (neuregulin 1)
- ODF1 (outer dense fiber of sperm tails 1)
- P2RY2 (purinergic receptor P2Y2)
- PANX1 (pannexin 1)
- PEDS1 (plasmanylethanolamine desaturase 1)
- PKP3 (plakophilin 3)
- PLAUR (plasminogen activator, urokinase receptor)
- PLCB3 (phospholipase C beta 3)
- PLEC (plectin)
- PLEK2 (pleckstrin 2)
- PPFIA1 (PPFI scaffold protein A1)
- PPP1R13L (protein phosphatase 1 regulatory subunit 13 like)
- PPP4R1 (protein phosphatase 4 regulatory subunit 1)
- PTGFRN (prostaglandin F2 receptor inhibitor)
- RCE1 (Ras converting CAAX endopeptidase 1)
- RHOD (ras homolog family member D)
- RIN1 (Ras and Rab interactor 1)
- RPS6KA4 (ribosomal protein S6 kinase A4)
- S100A16 (S100 calcium binding protein A16)
- S100A2 (S100 calcium binding protein A2)
- S100A7 (S100 calcium binding protein A7)
- S100A7A (S100 calcium binding protein A7A)
- SACK1A (scaffolding CK1 anchoring protein A)
- SACK1B (scaffolding CK1 anchoring protein B)
- SACK1G (scaffolding CK1 anchoring protein G)
- SACK1H (scaffolding CK1 anchoring protein H)
- SAMD9 (sterile alpha motif domain containing 9)
- SERPINB5 (serpin family B member 5)
- SFN (stratifin)
- SLC10A6 (solute carrier family 10 member 6)
- SMCO2 (single-pass membrane protein with coiled-coil domains 2)
- SNAI2 (snail family transcriptional repressor 2)
- SPHK1 (sphingosine kinase 1)
- TENM2 (teneurin transmembrane protein 2)
- TNS4 (tensin 4)
- TPBG (trophoblast glycoprotein)
- TSKS (testis specific serine kinase substrate)
- TTPAL (alpha tocopherol transfer protein like)
- TUBA4A (tubulin alpha 4a)
- ULBP2 (UL16 binding protein 2)
